Organism: Homo sapiens
Source: MSigDB 2026.2.Hs, GO molecular function

Members (25):
NEFL, INA, ACTN1, SHANK1, POTEKP, NEFH, ACTN2, POTEE, DBNL, GIT1, DLG2, SPTBN2, POTEI, POTEJ, POTEF, ACTG1, ACTB, DLG1, PPFIA2, DLG4, DLG3, RAPSN, TANC2, ACTL8, ACTBL2

Set: GOMF_STRUCTURAL_CONSTITUENT_OF_POSTSYNAPSE
structural constituent of postsynapse
Exact source: GO:0099186
